# TG(14:0/18:4(6Z,9Z,12Z,15Z)/22:5(4Z,7Z,10Z,13Z,16Z))

Organism: Homo sapiens
Source: Harmonizome dataset HMDB Metabolites of Enzymes
Set type: metabolite
Association: protein-metabolite associations by manual literature curation
Measurement: association by literature curation

Genes (34):
APOA1 APOA4 APOA5 APOB APOC3 APOE CD36 CEL CES1 CETP CPT1A CPT1B CPT2 DGAT1 DGAT2 LIPA LIPC LIPE LIPF LIPG LPL MGLL MOGAT1 MOGAT2 MOGAT3
MTTP P4HB PLB1 PNLIP PNLIPRP1 PNLIPRP2 PNPLA3 PNPLA4 SLC27A1

Link: http://www.hmdb.ca/metabolites/HMDB42803
